Organism: Rattus norvegicus
Source: Gene Ontology annotations
Aspect: biological process
Evidence codes: IEA electronic annotation; ISO sequence orthology

Genes annotated directly (3):
- Gnat1 (G protein subunit alpha transducin 1): acts upstream of or within, ISO | involved in, IEA
- Gnat2 (G protein subunit alpha transducin 2): acts upstream of or within, ISO | involved in, IEA
- Vps54 (VPS54 subunit of GARP complex): involved in, ISO

Genes annotated directly: acts upstream of or within, ISO (4):
- Abcb1a (ATP binding cassette subfamily B member 1A)
- Abcb1b (ATP-binding cassette, sub-family B member 1B)
- Abcc1 (ATP binding cassette subfamily C member 1)
- Abcg2 (ATP binding cassette subfamily G member 2)

GO term: neural tissue regeneration
The regrowth of neural tissue following its loss or destruction.
Identifier: GO:0097719
Parent terms: is a tissue regeneration
